# G-quadruplex DNA binding

Organism: Homo sapiens
Source: Harmonizome dataset GO Molecular Function Annotations 2025
Set type: molecular function
Association: gene-molecular function associations from curated gene annotations
Measurement: association by literature curation

Interacting selectively and non-covalently with G-quadruplex DNA structures, in which groups of four guanines adopt a flat, cyclic Hoogsteen hydrogen-bonding arrangement known as a guanine tetrad. The stacking of guanine tetrads results in G-quadruplex DNA structures. G-quadruplex DNA can form under physiological conditions from some G-rich sequences, such as those found in telomeres, immunoglobulin switch regions, gene promoters, fragile X repeats, and the dimerization domain in the human immunodeficiency virus (HIV) genome. (Gene Ontology, GO_0051880)

Genes (10):
BLM, CNBP, DDX11, DHX36, LONP1, NME2, POT1, RAD50, WRN, XRN1

Link: http://amigo.geneontology.org/amigo/term/GO:0051880
